regulation of membrane repolarization during cardiac muscle cell action potential
Rattus norvegicus, Gene Ontology annotations

Any process that modulates the frequency, rate or extent of membrane repolarization during cardiac muscle cell action potential.

Identifier: GO:1905031
Parent terms: is a regulation of membrane repolarization during action potential; is a regulation of cardiac muscle cell membrane repolarization
Regulates: regulates membrane repolarization during cardiac muscle cell action potential
Child terms with annotated genes: regulation of membrane repolarization during ventricular cardiac muscle cell action potential (3); negative regulation of membrane repolarization during cardiac muscle cell action potential (5); positive regulation of membrane repolarization during cardiac muscle cell action potential (1)
Aspect: biological process
Evidence codes: IEA electronic annotation; ISO sequence orthology; ISS sequence or structural similarity

Genes annotated directly (2):
- Flna (filamin A): involved in, ISO
- Sptbn4 (spectrin, beta, non-erythrocytic 4): involved in, ISS; IEA; ISO

Further genes annotated to more specific terms (7):
Mir1, Mir1a-1, Rnf207, Kcne3, Casq2, Mir133a1, Mir3582
